Organism: Mus musculus
Source: miEAA, miRPathDB GO Biological process mature

microRNAs (1):
mmu-miR-33-5p

microRNA set: JUN phosphorylation
